Organism: Homo sapiens
Source: Harmonizome dataset GO Biological Process Annotations 2023
Set type: biological process
Association: gene-biological process associations from curated gene annotations
Measurement: association by literature curation

Genes (15):
- AIFM2 (AIF family member 2, ferroptosis suppressor)
- COQ2 (coenzyme Q2, polyprenyltransferase)
- COQ3 (coenzyme Q3, methyltransferase)
- COQ4 (coenzyme Q4)
- COQ5 (coenzyme Q5, methyltransferase)
- COQ6 (coenzyme Q6, monooxygenase)
- COQ7 (coenzyme Q7, hydroxylase)
- COQ8A (coenzyme Q8A)
- COQ8B (coenzyme Q8B)
- COQ9 (coenzyme Q9)
- FDXR (ferredoxin reductase)
- NQO1 (NAD(P)H quinone dehydrogenase 1)
- PDSS1 (decaprenyl diphosphate synthase subunit 1)
- PDSS2 (decaprenyl diphosphate synthase subunit 2)
- UBIAD1 (UbiA prenyltransferase domain containing 1)

Gene set: ubiquinone metabolic process
The chemical reactions and pathways involving ubiquinone, a lipid-soluble electron-transporting coenzyme. (Gene Ontology, GO_0006743)
Link: http://amigo.geneontology.org/amigo/term/GO_0006743
